# protein targeting to ER

Organism: Danio rerio
Source: Gene Ontology annotations
Aspect: biological process
Evidence codes: IBA biological aspect of ancestor; IEA electronic annotation

The process of directing proteins towards the endoplasmic reticulum (ER) using signals contained within the protein. One common mechanism uses a 16- to 30-residue signal sequence, typically located at the N-terminus of the protein and containing positively charged amino acids followed by a continuous stretch of hydrophobic residues, which directs the ribosome to the ER membrane and initiates transport of the growing polypeptide across the ER membrane.

Genes annotated directly (3):
- sec61g (SEC61 translocon subunit gamma): involved in, IEA
- srpra (SRP receptor subunit alpha): involved in, IBA
- spcs2 (signal peptidase complex subunit 2): involved in, IBA

Further genes annotated to more specific terms (7):
get3, sgtb, srp72, sec61a1b, tram1, srp54, ubl4a

Identifier: GO:0045047
Synonyms: protein targeting to endoplasmic reticulum; protein-endoplasmic reticulum targeting; protein-ER targeting
Parent terms: is a protein targeting; is a establishment of protein localization to endoplasmic reticulum
Child terms with annotated genes: SRP-dependent cotranslational protein targeting to membrane (5); post-translational protein targeting to endoplasmic reticulum membrane (5)
